microRNA set: RBM46
Species: Homo sapiens
Database: miEAA, miRTarBase mature

microRNAs (1):
hsa-miR-335-5p
